Organism: Homo sapiens
Source: DisGeNET, all sources
Class: Disease or Syndrome

Score 0.1 to 0.3 (9):
IL12A, IL12RB1, IRF5, PLG, POU2AF1, SPIB, TNFSF15, TNPO3, MMEL1

Score below 0.1, mostly text-mined (30):
CDX2, CRP, FCGR1A, GUSB, HMOX1, IL6, IL10, IL17A, IRF1, SMAD7, CXCL9, PITX2, S100A12, S100B, CCL2, CCL11, SNCA, TFF3, TNF, VDR, VEGFA, NR1I2, NLRP1, CARD8, KLRK1,
TRPV4, NOD2, TRPV3, IRGM, KLRC4-KLRK1

Disease: Gastrointestinal inflammation
UMLS: C1535950
